# THO complex

Organism: Dictyostelium discoideum
Source: Gene Ontology annotations
Aspect: cellular component
Evidence codes: IBA biological aspect of ancestor; IEA electronic annotation

The THO complex is a nuclear complex that is required for transcription elongation through genes containing tandemly repeated DNA sequences. The THO complex is also part of the TREX (TRanscription EXport) complex that is involved in coupling transcription to export of mRNAs to the cytoplasm. In S. cerevisiae, it is composed of four subunits: Hpr1p, Tho2p, Thp1p, and Mft1p, while the human complex is composed of 7 subunits.

Genes annotated directly (2):
- thoc2 (hypothetical protein): part of, IEA
- thoc6 (WD40 repeat-containing protein): part of, IBA

Further genes annotated to more specific terms (7):
- DDB_G0267642 (hypothetical protein)
- DDB_G0276031 (WD40 repeat-containing protein)
- DDB_G0278851 (hypothetical protein)
- DDB_G0279367 (hypothetical protein)
- DDB_G0288355 (RmlC-like cupin family protein)
- thoc1 (hypothetical protein)
- thoc7 (hypothetical protein)

Identifier: GO:0000347
Parent terms: is a nuclear protein-containing complex
Child terms with annotated genes: THO complex part of transcription export complex (8)
